Organism: Homo sapiens
Source: DSigDB
Evidence: kinase inhibitor profiling, Roche panel

Targets (4):
- FRK (fyn related Src family tyrosine kinase): Ki 3.16228 nM
- FYN (FYN proto-oncogene, Src family tyrosine kinase): Ki 3.16228 nM
- LCK (LCK proto-oncogene, Src family tyrosine kinase): Ki 12.5893 nM
- ABL1 (ABL proto-oncogene 1, non-receptor tyrosine kinase): Ki 10.0 nM

Compound: Kinome_19
